Gene set: oxalate transport (GO:0019532)
Species: Caenorhabditis elegans
Database: WormEnrichr library Coexpression Predicted GO Biological Process 2018
Set type: genes predicted for the term from their co-expression with genes already linked to it

Genes (148):
aat-5 abt-2 abts-3 ace-2 acy-3 aex-1 avr-15 B0303.11 bar-1 C01C4.3 C04E12.4 C37C3.12 C38C3.4 cal-2 cal-4 camt-1 catp-7 ccch-1 ceh-18 cex-2 cka-2 ckk-1 ckr-2 clip-1 clp-4
cpz-2 cyp-33C7 dlk-1 dop-1 dop-2 dop-3 dop-5 egl-10 egl-15 egl-19 egl-8 exc-5 F21D12.3 F26A3.4 fbl-1 fbxl-1 flp-11 flp-18 flp-3 flp-7 flp-9 fshr-1 gar-2 gbb-1 gbb-2
gcy-28 glc-1 glna-2 gpa-3 gpa-7 gpcp-1 gtl-1 hif-1 hlh-11 ist-1 jnk-1 jun-1 K07E3.4 kcc-2 kcnl-2 kin-1 kin-29 klf-1 klu-2 let-23 lfe-2 lgc-50 lin-14 lin-18 lite-1
marc-5 mdl-1 mef-2 mgl-2 mrp-1 nac-3 nca-2 ncr-1 ncx-4 nhx-4 nlp-1 nlp-14 npr-28 olrn-1 pah-1 pcp-1 pde-1 pde-4 pde-6 pdfr-1 pept-3 pgp-10 pgp-11 plc-1 pmt-1
prdh-1 prk-1 pxl-1 R07E3.1 ras-1 rbf-1 saeg-1 sbt-1 scd-2 sesn-1 slc-36.5 slo-2 sma-10 sma-4 snf-3 snt-4 snt-5 sod-4 srp-6 sta-2 sulp-7 swt-1 syx-2 tat-2 tax-6
tig-2 tni-4 tom-1 tpa-1 trk-1 twk-17 twk-7 twk-8 unc-103 unc-13 unc-14 unc-36 unc-43 unc-49 unc-58 unc-9 vamp-8 vhp-1 Y43C5A.3 Y47G6A.5 Y4C6B.2 Y70G10A.3 Y92H12A.2
